# atrial cardiac muscle cell development

Organism: Bos taurus
Source: Gene Ontology annotations
Aspect: biological process
Evidence codes: IEA electronic annotation

The process whose specific outcome is the progression of an atrial cardiac muscle cell over time, from its formation to the mature state. Cardiac muscle cells are striated muscle cells that are responsible for heart contraction. The atrium is the part of the heart that receives blood into the organ.

Genes annotated directly (1):
- NKX2-6 (NK2 homeobox 6): involved in, IEA

Identifier: GO:0055014
Synonyms: atrial cardiomyocyte development; atrial heart muscle development
Parent terms: is a cardiac muscle cell development; part of atrial cardiac muscle cell differentiation
